Compound: methanol
Species: Homo sapiens
Database: DSigDB
Evidence: text mining of abstracts

Genes named with it (185):
- MINDY3: PMID 21247616, 24372827, 21528896, 20645720, 20687792, 23152802
- SLC7A1: PMID 21295602, 20510256, 20955785, 22239161, 23207165, 22900549
- LDHA: PMID 20035853, 22778516, 23970954, 23025480, 19468988, 21682873
- BORA (BORA aurora kinase A activator): PMID 23138062, 23214193, 24918863, 24752858, 24256873, 24947464
- CSF2: PMID 20698231, 20077056, 23510247, 21359285, 24148494, 20643588
- DECR1: PMID 19939499, 22575975, 22470981, 20436295, 21045198, 24269309
- AHI1 (Abelson helper integration site 1): PMID 20091132, 20712117, 21268248, 23189659, 24861598, 20457014
- SLC38A5 (solute carrier family 38 member 5): PMID 23514259, 24962388, 24274119, 24942065, 24025839, 24450361
- GPX1 (glutathione peroxidase 1): PMID 20683720, 21357634, 20473565, 21422078, 20119851, 21567508
- LCN1: PMID 24148858, 24130010, 20112306, 20480894, 22778670, 23631351
- NFKB2: PMID 20634065, 24009873, 20469887, 20377995, 20051261, 20087882
- GLI2: PMID 20979021, 22141406, 20080229, 23565827, 23139127, 21843795
- DDOST: PMID 24875666, 23228918, 24513538, 24209335, 24519821, 23831524
- PGP: PMID 24660592, 20857430, 19131395, 24187992, 21971827, 22937998
- MYC (MYC proto-oncogene, bHLH transcription factor): PMID 22160911, 20186119, 22367166, 21907288, 24088696, 24492728
- NPHS1: PMID 23396495, 20077477, 20718473, 24857869, 22082800, 24613804
- PPARG: PMID 20933271, 21073864, 22750397, 20469887, 21834229, 20087882
- MAPK3: PMID 20131957, 24789471, 22083995, 20412846, 20937376, 23110456
- PLAT (plasminogen activator, tissue type): PMID 22750497, 20672054, 22718326, 21585384, 23939793, 20455033
- ALB: PMID 24034973, 23452070, 21601563, 23225710, 22292936, 22900639
- PTPN1: PMID 22763740, 23141910, 23141910, 20564495, 20564495, 22645080
- KSR1: PMID 23968331, 24573802, 20119720, 21959814, 24804931, 22615597
- HLP: PMID 22779192, 23073735, 24398010, 23674377, 21785639, 21722087
- PRSS3: PMID 22173927, 21608526, 20601512, 22123532, 20472737, 21621657
- RHO: PMID 22771064, 23646494, 20132512, 22200859, 23314488, 21552594
- ATP1B1: PMID 22518085, 21669279, 23936451, 23789118, 23007388, 23007388
- USO1: PMID 22533563, 22587575, 21069555, 21552597, 24879903, 21152286
- PRPF3: PMID 22540286, 24959403, 21313806, 20386360, 22305081, 20602941
- DDR2: PMID 22012670, 20622431, 22827543, 21073864, 21910060, 22330134
- TYR: PMID 24695346, 23142612, 20057123, 24668298, 22754360, 22483187
- TAS2R62P: PMID 24423554, 23729876, 20144847, 22736536, 24910330, 20079438
- CYLD: PMID 21446480, 20232838, 23587830, 22806331, 21446557, 21847525
- CYCS: PMID 20683519, 22246045, 23194134, 23672105, 22439732, 22056335
- CBX8: PMID 22449284, 21928170, 21877948, 21846172, 21243586, 22589151
- AURKB: PMID 22967619, 23762844, 23047093, 22312740, 23265505, 25033451
- MAS1: PMID 24325293, 22214975, 23781945, 24451998, 20735126, 22278996
- IL10: PMID 19760099, 23270252, 19811108, 22732224, 24741615, 20434534
- SRM: PMID 21881665, 21305371, 21601563, 23411214, 21793539, 20221755
- POMC: PMID 21135542, 21135542, 22210998, 21080501, 23404733, 20032599
- MTOR: PMID 21569386, 22135877, 23224443, 24895548, 24799234, 24206732
- TRAPPC9: PMID 24400917, 21708466, 23203635, 22164240, 19924684, 22099662
- IFNG: PMID 21090268, 20560354, 20560354, 21267811, 19804847, 20512474
- ACE: PMID 20930414, 21547673, 25038653, 21488501, 20108263, 22775414
- ATP8A2: PMID 21072561, 23250403, 21468448, 21039782, 22907900, 20170163
- ABCG2: PMID 23291288, 22625429, 21488686, 24171478, 21354800, 21354800
- G6PC1: PMID 23569914, 21969798, 22927089, 22927089, 20178824, 22957428
- HSD17B6: PMID 21908665, 19875438, 24970175, 19851840, 21748361, 23203056
- CXCR1: PMID 21433093, 21430686, 21667958, 22409628, 23425262, 23347151
- HTR4: PMID 24947464, 23911946, 23911946, 23911946, 24508140, 24508140
- AATF: PMID 23652640, 20830698, 23454132, 24508831, 24508831, 23570788
- TXN: PMID 22076921, 24133976, 22728244, 20432946, 20047293, 20205771
- LYZ: PMID 21265514, 21241808, 21438009, 22303984, 21656818, 20624470
- GJA1: PMID 24136248, 20599884, 23657954, 23697175, 20195065, 24359823
- AAA1 (aortic aneurysm, familial abdominal 1): PMID 22447631, 22033095, 22036976, 22033087, 22033092, 22036975
- ESR1: PMID 21985821, 21800859, 24660592, 24077107, 21839626, 21157630
- DHRS9 (dehydrogenase/reductase 9): PMID 22149647, 20846434, 20163893, 23839943, 23561907, 22748706
- MMP2: PMID 20039633, 20039633, 23763335, 23035451, 24910406, 20645728
- PMP2: PMID 20572727, 21838258, 20104906, 23298027, 23426785, 23400491
- PAH: PMID 21871689, 23831002, 22764123, 23201646, 21928079, 24745754
- NR4A3: PMID 22611347, 21739179, 20489249, 24751070, 21752540, 23711347
- GCK: PMID 22824219, 21504065, 24420841, 24611879, 24077520, 21873815
- BBS9: PMID 24010316, 22517643, 23556331, 22309775, 22091847, 22949027
- IL2 (interleukin 2): PMID 24070903, 23800124, 20616203, 20564504, 24290061, 21267811
- LNPEP: PMID 22717620, 23768321, 24995144, 22957793, 21445558, 24140785
- ALDH1L1: PMID 22330134, 22796768, 22796768, 19716429, 21567212, 23519429
- WDTC1: PMID 21039782, 23422484, 20435011, 24405865, 23760818, 24705537
- TUBE1: PMID 23243580, 21855987, 19894742, 22028018, 22028018, 23993969
- ASRGL1: PMID 24818149, 22672309, 22363893, 24267313, 21142779, 22203864
- REXO1L1P: PMID 21572646, 23999469, 20645783, 20503470, 21315567, 24250488
- INS (insulin): PMID 22742927, 24521445, 22754938, 24096532, 20678557, 21465938
- CYTL1: PMID 23586716, 24148494, 24297603, 20213695, 23896597, 23344201
- CYP2C8: PMID 22100492, 22228220, 22554311, 24238902, 21783435, 24506837
- SOD1: PMID 23148674, 21717325, 25011269, 22982330, 22480137, 22016627
- HMGN4: PMID 21321729, 22936368, 23520038, 20707349, 24604823, 23615730
- ROS1: PMID 24216051, 22974103, 22775221, 22579670, 22125675, 21490428
- SERPINF2: PMID 24468350, 22366283, 22247871, 24337137, 22036658, 20740542
- STAT3: PMID 24863036, 22573369, 22273151, 23830930, 22752086, 24489229
- OPTN (optineurin): PMID 21754936, 19928796, 21419922, 20932007, 23263807, 20080229
- FLT1: PMID 24588321, 20152709, 20554007, 23131541, 21834229, 21834229
- IL1B: PMID 25077538, 20377995, 20503470, 20503470, 23973192, 21029771
- AMY2A (amylase alpha 2A): PMID 20083134, 23625429, 23961097, 23961097, 24640596, 24273866
- ACKR5: PMID 24246113, 19928796, 23805983, 20711375, 21506498, 20645727
- ST3GAL4: PMID 21391839, 21281246, 22363893, 21281245, 22645628, 22127803
- SPAG17: PMID 24968114, 23468717, 21070030, 23495210, 23634021, 22213460
- IL4: PMID 23680974, 22289347, 24290061, 21267811, 20412846, 23591005
- CBS: PMID 21176772, 21671193, 19734291, 21838258, 22059377, 23239259
- ISYNA1: PMID 24389489, 22734252, 23047093, 24009873, 22831798, 19830512
- CASP3: PMID 25028057, 24858270, 21877153, 23393336, 20857430, 20857430
- OPA3: PMID 22275315, 24452867, 23527128, 22610424, 23811508, 20372887
- TNPO1: PMID 22321951, 20837394, 23062877, 23885708, 22871098, 23159198
- AKR1B1: PMID 20510256, 20955785, 22209731, 20372999, 21592171, 24970175
- CASP8: PMID 24858270, 19932581, 24289578, 21656672, 22752086, 24995928
- CD53: PMID 20578535, 22433878, 22433878, 22584156, 24741615, 22293124
- RGS6: PMID 24742273, 23832300, 21996062, 22705842, 23165100, 21728028
- F3: PMID 22771064, 20149382, 22536136, 24806731, 21204153, 20417335
- CFB: PMID 25082699, 24406807, 23582857, 22295787, 24931444, 23925419
- NSG1: PMID 23692703, 20122667, 23795046, 24649926, 24334015, 23510473
- C12orf57 (chromosome 12 open reading frame 57): PMID 23586716, 21850716, 20163893, 23839943, 24297603, 23561907
- PHETA1: PMID 22265981, 22850174, 24514564, 23561954, 24336109, 24144811
- AOX1: PMID 22123532, 20472737, 24742273, 21174343, 22758659, 25049952
- HMOX1: PMID 25053546, 24474433, 24474433, 21544718, 23227095, 20969944
- PARN: PMID 23037574, 24497274, 24019025, 24817615, 22732224, 20608721
- NONO: PMID 21783438, 22563443, 23396807, 25033451, 19896282, 22249723
- JAG1: PMID 23738443, 22930642, 19706693, 19932732, 23846168, 21535651
- MMP9: PMID 23140017, 21993858, 21993858, 20131957, 20131957, 20840057
- CYGB (cytoglobin): PMID 21168332, 21377940, 23073735, 23435975, 24134894, 23674377
- IL24 (interleukin 24): PMID 23781480, 22794154, 23539428, 23877851, 22888994, 22167943
- SRPX: PMID 22076966, 24647792, 21778980, 21623797, 20577684, 21942421
- PVALB: PMID 22372462, 20527030, 21816404, 22073403, 20065522, 21267477
- SAMD12: PMID 23432946, 23558183, 20675129, 21862322, 24195081, 22542399
- FEZF1 (FEZ family zinc finger 1): PMID 21354742, 23750670, 22552005, 24807477, 21530126, 24785112
- KAT8: PMID 24551877, 23808795, 24840643, 24712729, 22043903, 23423162
- CYP2B6: PMID 21518254, 23073735, 24134894, 23780920, 21722087, 20132843
- TP53: PMID 20568239, 22991037, 22652552, 21976981, 23510473, 23192380
- PTGS1: PMID 23914900, 24236670, 22389249, 23721591, 19932161, 19932161
- MAOB: PMID 21183355, 21183355, 24560738, 24560738, 20079438, 20079438
- CSH1: PMID 22261856, 23855482, 23513727, 20116956, 24647223, 22222929
- EPHB2: PMID 22499242, 19799982, 21907288, 21056074, 20412846, 20981325
- EMCN: PMID 24338619, 21466267, 21664518, 24312790, 24873509, 20395633
- SCX: PMID 21847984, 22947416, 22707150, 21524942, 20171317, 19882144
- TIMM8A: PMID 21291988, 22767187, 22628046, 24250574, 22733715, 23862422
- DCLK2: PMID 24435016, 23470104, 23938874, 23614464, 23736800, 24246066
- AWAT2: PMID 24826048, 20674969, 20674969, 23879345, 21882663, 22022154
- ERBB2: PMID 23311635, 21306110, 24914314, 22804915, 23864896, 21538107
- CSN2: PMID 23296916, 24092453, 22918024, 20065522, 21379398, 21524916
- MITF: PMID 22782871, 23099844, 22899610, 23418164, 23939793, 24130028
- COX8C: PMID 23465614, 23907589, 23117418, 20359030, 20097165, 23226112
- PI3 (peptidase inhibitor 3): PMID 20499879, 23122068, 23411214, 19795392, 20963252, 21083291
- IRF6: PMID 22712801, 19811108, 20953420, 19905843, 22082064, 23596819
- GSTK1: PMID 21959806, 24646306, 20493693, 22134123, 23146800, 23293203
- EREG: PMID 21216659, 23106296, 21085018, 20329711, 23969473, 20452152
- NDUFA5: PMID 23535691, 20623315, 22569166, 19716429, 19882660, 21942632
- ACHE: PMID 21881804, 22468008, 24861508, 24756818, 21310209, 21238736
- IGLL1 (immunoglobulin lambda like polypeptide 1): PMID 23179284, 24697904, 22661857, 21656355, 23007561, 21147328
- SLC25A20: PMID 24368519, 23047093, 20921974, 23678652, 24787915, 24455694
- VEGFA: PMID 24588321, 19662624, 20152709, 24495394, 24386520, 23591005
- HPD: PMID 21176103, 22419824, 22016981, 21387827, 23367561, 23832300
- TNF (tumor necrosis factor): PMID 20673174, 23031596, 24640084, 20979021, 20080229, 23573152
- TYRP1: PMID 22869085, 22687924, 23151809, 22782871, 22782871, 23099844
- SNRPB (small nuclear ribonucleoprotein polypeptides B and B1): PMID 23473425, 23131654, 22487133, 23232225, 23073058, 22516522
- ACIN1: PMID 20373292, 20127913, 20499879, 22426284, 21563187, 23026257
- RNASEH2A: PMID 21246637, 21246637, 19799982, 20131957, 24297707, 23411023
- ROCK1: PMID 20077477, 22564901, 23043981, 21419209, 19845506, 22579635
- MMP1: PMID 21532171, 21532171, 23112418, 23112418, 21843618, 23924730
- SPRR2A: PMID 22125553, 20116241, 23495210, 22344552, 24044987, 24227962
- DLD: PMID 21530782, 22609565, 19945220, 22165003, 23064801, 22196508
- CBL: PMID 23031596, 23465614, 22790925, 21221986, 21996602, 22820245
- CMPK1: PMID 21552605, 23247768, 23307339, 24690396, 23608749, 24077520
- GTF2A1L: PMID 22103588, 23855771, 24959530, 19722283, 20648546, 21125897
- DSC2: PMID 22274611, 22244339, 22712722, 20674731, 24907598, 22881440
- IGLL3P: PMID 22095263, 23395762, 24827683, 21621409, 21854608, 21983406
- HSD11B1: PMID 22530439, 23316385, 21744875, 22076759, 20668579, 24321864
- MPO: PMID 23127192, 24786449, 24003205, 21167203, 22966680, 22521634
- MS2: PMID 21194213, 21539151, 23204928, 21772751, 21417354, 24914307
- NOC2L: PMID 24684518, 23764657, 21501713, 24019025, 23980548, 24393114
- KRT6B: PMID 23906473, 24055025, 21686190, 20542375, 24677392, 24618583
- F9: PMID 21506603, 24854386, 20225660, 20225660, 21820031, 22425273
- SLC17A5: PMID 23853662, 23152428, 21142779, 22203864, 25053546, 21864139
- POLD4: PMID 19799982, 24741615, 22083995, 23220195, 21056074, 23411023
- DNER: PMID 21793414, 23763128, 24594620, 24945900, 24812574, 23716305
- EGF: PMID 22767187, 22767187, 22499242, 23716866, 23591005, 23973791
- NFKB1: PMID 21615022, 20189206, 23211994, 20469887, 19799982, 20138025
- AGT: PMID 20423069, 20369494, 21546027, 20600752, 23395657, 22222281
- XDH: PMID 22260251, 23139129, 25098272, 22677314, 22821854, 22856880
- CDSN: PMID 23755640, 24840940, 24456474, 22957838, 24196342, 24725871
- TNNT1: PMID 19921512, 23124668, 23007322, 22934993, 23419970, 23299022
- TBX1: PMID 22274611, 20435511, 22244339, 21227682, 23629687, 22881440
- ECD: PMID 22716234, 23299758, 23512498, 19937759, 22642381, 24224843
- NUCLEOLIN: PMID 25093354, 22658295, 24433701, 23788019, 20579654, 24115758
- GYPE: PMID 24184232, 24184232, 24025985, 24025985, 24025985, 21319366
- SLC26A1: PMID 23895019, 23089953, 22909101, 20828319, 20828319, 24141985
- PML: PMID 20718449, 23456692, 23716874, 22351674, 22351668, 24016040
- PR@: PMID 23298027, 20689704, 23660709, 23677726, 21341860, 23461188
- CDT1: PMID 22541126, 24485781, 20568239, 19894742, 21166805, 21166805
- PLXNA3: PMID 21232533, 22154159, 21601563, 25095360, 23408090, 20963250
- AFG1L: PMID 24050668, 23486692, 23605798, 23451385, 24278561, 24490568
- CASP9: PMID 24858270, 21087868, 20378978, 20378978, 24250574, 22564901
- ARSL: PMID 22674750, 21776476, 21592011, 23265505, 20017481, 20084372
- IL6: PMID 24278504, 23939801, 21839643, 22100492, 22389249, 24991117
- BCL2 (BCL2 apoptosis regulator): PMID 21472297, 22615677, 24037733, 24955361, 23855888, 22056335
- SLC25A16: PMID 20138727, 23355776, 22155414, 20162630, 23319159, 22133439
- HBB (hemoglobin subunit beta): PMID 20307641, 22099376, 23957602, 21323477, 21646043, 21718067
- TAOK1: PMID 20953420, 23085209, 23211994, 22082064, 21993858, 22885089
- PSMA7: PMID 22570232, 23768359, 24025985, 22112758, 21923123, 20579891
- ABCA1: PMID 25010893, 25010893, 21993858, 23911946, 23911946, 19799982
